PMC3723673-2040-2392-4-23-S1.xlsx-Up-regulated 101 Probe sets-Gene Symbol
Homo sapiens, Enrichr library Rummagene signatures

Study: PMC3723673
Set type: gene sets mined from supplementary tables of open-access papers
Resource: https://rummagene.com/

Labelled up (40):
TBC1D9 WFDC2 IL2RA SGK1 PTGER4 TMEM163 MTSS1 CPM GZMB P2RX5 IL12B PTPRJ NEURL3 BCL11A SATB1 FOXP1 RALGPS2 LPAR6 COL9A3 NLRP7 CDH1 RNF213 CXCL13 NLRP2 SLC44A1
VDR FGL2 U2AF1 BCL10 PMEPA1 ENPP2 GZMH CXCL10 SOCS3 BCL6 CXCR4 RUNX2 TENT5C ARRDC3 PXDN
